Transcription factor: Prdm15 (PR domain containing 15)
Organism: Mus musculus
Source: TFLink, small- and large-scale evidence

Targets (1885):
1110004F10Rik, 1700020L13Rik, 1700064H15Rik, 2310057M21Rik, 2310061I04Rik, 4930518I15Rik, 4930519G04Rik, 4933427D14Rik, A130051J06Rik, A230052G05Rik, Aamdc, Abat, Abcf3, Abhd12, Abhd16a, Abhd17b, Abhd2, Abl1, Abtb3, Acaca, Acbd5, Accs, Acin1, Acly, Acmsd,
Acot7, Acp1, Acp2, Acsl6, Acss3, Actb, Actr3, Actr5, Acvr1, Acvr2a, Acy1, Adam15, Adamts10, Adamts7, Adap2, Adgrb3, Adgrl1, Adgrl2, Adgrl3, Adig, Adipor1, Adipor2, Adk, Adprm, Afap1l1,
Afap1l2, Aff2, Afmid, Agap1, Agap2, Agap3, Agrn, Agrp, Ahcyl1, Ahdc1, Aif1l, Aifm1, Aip, Ajuba, Ak2, Ak8, Akap1, Akap9, Akr7a5, Aktip, Aldh16a1, Aldh1a2, Aldh7a1, Aldoa, Aldoc,
Alg6, Alkbh4, Alkbh5, Ampd3, Amt, Ank3, Ankdd1b, Ankhd1, Ankle1, Ankrd16, Ankrd28, Ankrd6, Ankrd9, Anks3, Ano1, Ano5, Ano9, Anxa11, Ap3b1, Ap3m1, Ap3m2, Ap5m1, Apbb2, Aplp1, Apobec2,
Apoe, Aqp3, Aqp6, Arap1, Arfgap2, Arfip1, Arhgap21, Arhgap23, Arhgap35, Arhgef1, Arhgef15, Arhgef16, Arhgef26, Arhgef39, Arhgef6, Arid1a, Arid1b, Arid3b, Arid4a, Arid4b, Arid5a, Arl13b, Armc10, Arpc4, Arrdc2,
Arsi, Arx, As3mt, Asf1b, Ash2l, Asic2, Asic3, Asl, Astl, Atf6, Atf7ip, Atg101, Atg16l2, Atg4a, Atg7, Atl3, Atp1a1, Atp5mc1, Atp5mg, Atp5pd, Atp6v1a, Atpaf2, Atxn1, Atxn10, Auts2,
Axin2, Azin1, B3gnt5, B4galnt3, B4galt1, B4galt3, B4galt4, B9d1, Bacc1, Bace2, Bach2, Bad, Bag1, Baiap2, Banp, BC025920, Bcam, Bcan, Bcas3, Bcat1, Bcl11a, Bcl11b, Bcl2l1, Bcl2l12, Bcl2l2,
Bcl7c, Bcl9l, Bclaf1, Bcor, Bdnf, Birc2, Birc7, Bmal2, Bmyc, Bnc2, Bnip3l, Bora, Brd3, Brip1, Bspry, Btbd2, Btbd3, Btbd7, C2cd2, C2cd4a, C8b, Cabcoco1, Cabp2, Cabyr, Cacnb2,
Cacnb3, Cadm1, Cadm2, Calu, Camk1d, Camk2n1, Camkk2, Camkv, Caml, Camta1, Capn6, Caps2, Capza1, Carns1, Casp8ap2, Casp9, Casz1, Catsperg1, Cavin1, Cbr1, Cbr2, Cbx5, Ccdc117, Ccdc125, Ccdc136,
Ccdc15, Ccdc159, Ccdc17, Ccdc28b, Ccdc30, Ccdc32, Ccdc33, Ccdc40, Ccdc51, Ccdc68, Ccdc74a, Cckbr, Ccn2, Ccn6, Ccnd3, Ccne2, Cct6b, Cd1d1, Cd200, Cd248, Cd274, Cd40, Cd59b, Cda, Cdc14b,
Cdc37l1, Cdc42ep2, Cdc42ep3, Cdc42se2, Cdc45, Cdca3, Cdca5, Cdcp2, Cdh18, Cdh5, Cdk1, Cdk10, Cdk11b, Cdk14, Cdnf, Cdr2, Cdr2l, Cds2, Cdx4, Cdyl, Celf2, Celsr3, Cenatac, Cenpu, Cep126,
Cep170b, Cep19, Cep290, Cep350, Cep55, Cercam, Cers6, Cfap161, Cfap45, Cfap58, Cgnl1, Chaf1b, Champ1, Chchd4, Chd6, Chek1, Chid1, Chkb, Chmp4c, Chmp5, Chp2, Chrac1, Chrnb1, Chst8, Chtf18,
Ciapin1, Cic, Cilp2, Cirbp, Cisd1, Cited1, Cited2, Ckmt1, Clcn2, Clcnka, Clstn2, Cmas, Cmtm7, Cmtm8, Cnga3, Cngb1, Cnksr3, Cnnm1, Cnot4, Cnp, Cntf, Cntn4, Cntnap2, Cntnap3, Cntrl,
Coa4, Coasy, Col13a1, Col9a3, Colgalt1, Commd4, Coq2, Coq9, Coro1b, Cox18, Cpd, Cpeb1, Cpeb3, Cplane2, Cpne1, Cpsf3, Cpsf4l, Cpsf7, Cpt1c, Crb1, Creb3l3, Crebrf, Cryl1, Csnk1a1, Cspg4,
Cspg5, Cspp1, Csrnp3, Csrp2, Cstad, Cstb, Ctdnep1, Ctdp1, Ctdsp1, Ctnnal1, Ctnnd2, Cttnbp2nl, Cuedc1, Cul1, Cux1, Cux2, Cxadr, Cxxc5, Cygb, Cyp2c23, Cyp4f17, Cyp4v3, Cyp51, Cysrt1, Cyth2,
Cytl1, D16Ertd472e, D330020A13Rik, D630045J12Rik, D930020B18Rik, D930048N14Rik, Dab2, Dab2ip, Dach2, Dazap1, Dbp, Dcaf12l2, Dcc, Dcdc2b, Dcun1d3, Dcun1d5, Ddah2, Ddias, Ddx31, Ddx59, Decr2, Dedd, Dennd2c, Depdc1a, Dgkq,
Dgkz, Dhrs1, Dhrs7, Dhx29, Dhx32, Dhx35, Dhx58, Disp1, Dixdc1, Dkc1, Dlec1, Dlg5, Dlgap2, Dlgap3, Dlgap4, Dlgap5, Dlx1, Dmap1, Dmd, Dmrt2, Dmtf1, Dmxl1, Dna2, Dnaaf10, Dnaja3,
Dnajc10, Dnajc15, Dnajc6, Dnm1, Dnpep, Dock5, Dock6, Dock7, Dock8, Dok1, Donson, Dpep1, Dpm2, Dpm3, Dpp10, Dpy19l3, Dsn1, Dst, Dtd2, Dtx1, Dtx3, Duox2, Duoxa2, Dusp9, Dxo,
Dync1h1, Dync1li1, Dync2h1, Dzip1, E030030I06Rik, E2f6, E2f8, Ebf2, Ecel1, Eci3, Ect2, Ednrb, Eef1d, Eef2kmt, Efcab14, Efcab15, Efnb3, Egfr, Ehd2, Ehd4, Eid2b, Eif4e3, Eif4g1, Eipr1, Elapor1,
Elf3, Elk4, Ell3, Elmo2, Elmod3, Elovl6, Elp2, Elp5, Emc7, Eme2, Eml2, Eml6, Emx1, Emx2, En2, Eno3, Enoph1, Epb41l4b, Epg5, Epha3, Epha4, Ephb3, Ephx3, Eps15, Eps8l1,
Erbb2, Erc1, Ercc6l, Erg28, Eri3, Erich1, Esd, Espn, Esr2, Esrra, Esx1, Etfb, Etl4, Etv4, Evi5, Exoc4, Exoc6, Exosc1, Extl1, F11r, Fa2h, Faah, Faap100, Fads2, Fah,
Fam110c, Fam120a, Fam120c, Fam169b, Fam171a2, Fam178b, Fam222b, Fam234a, Fam241b, Fam78b, Fam89b, Fancg, Far2, Farsb, Fastkd2, Fat1, Fbf1, Fbh1, Fbxl12, Fbxl14, Fbxl3, Fbxl7, Fbxo16, Fbxo2, Fbxo30,
Fbxo44, Fbxo48, Fbxw2, Fcor, Fdft1, Fer1l4, Fes, Fetub, Fgd4, Fhip2a, Fhl3, Fhod1, Fitm2, Fkbp14, Fli1, Flvcr1, Flywch1, Flywch2, Fn3krp, Fndc10, Foxd2, Foxj3, Foxk1, Foxk2, Foxm1,
Foxn3, Foxo3, Foxo6, Foxp4, Foxr1, Frem1, Frg2f1, Frmpd1, Fry, Frzb, Fscn1, Fubp3, Fuom, Fus, Fut1, Fut10, Fut2, Fxyd4, Fzd1, Fzd4, G3bp2, Gab1, Gabarapl2, Gabbr1, Gabre,
Gabrg2, Gad1, Gadd45a, Galns, Galnt10, Galnt17, Galnt18, Gamt, Ganc, Gapdh, Gas1, Gas2, Gask1a, Gata3, Gatad2b, Gbp8, Gbp9, Gbx2, Gcdh, Gclc, Gcn1, Gcnt2, Gcnt7, Gdi1, Gdpd2,
Gdpd5, Gdpgp1, Gemin2, Gfpt2, Gfra1, Gfra4, Gga1, Ggnbp2, Ggps1, Ggt1, Ggt6, Ghr, Gin1, Gins1, Gja1, Gja3, Gja5, Gjb3, Glb1l, Glg1, Gli1, Gli3, Glrx5, Glt28d2, Glt8d2,
Gm11116, Gm15446, Gm20521, Gm20604, Gm20696, Gm20708, Gm29609, Gm37240, Gm42957, Gm5148, Gm5444, Gm5617, Gm8113, Gm826, Gm973, Gm9776, Gm9936, Gmppa, Gna14, Gng11, Gnpda2, Got1, Gp1bb, Gpalpp1, Gpc4,
Gpc6, Gpr137, Gpr137b, Gpr173, Gprc5a, Gpt2, Gpx1, Grb2, Greb1, Grik3, Grina, Grk3, Grm2, Gsk3a, Gsn, Gss, Gstm1, Gstm6, Gstm7, Gsto1, Gstp2, Gstz1, Gsx2, Gtf2e2, Gtf3c2,
Gtpbp3, Gtpbp4, Gulp1, Gxylt2, Gzf1, H2-K1, H2-M10.2, H2-T5, H2bc14, Hacd2, Hapln3, Hck, Hdac1, Hdac5, Hdac6, Hdac8, Hdlbp, Heatr5a, Hectd2, Hells, Heph, Hexa, Hhex, Hid1, Hif3a,
Higd2a, Hip1, Hk2, Hmga1, Hmgb1, Hmox1, Hnrnpa1, Hnrnpdl, Hnrnpk, Hnrnpll, Hoxb3, Hoxc13, Hoxd1, Hpcal4, Hprt1, Hsd11b2, Hsd17b8, Hsd3b7, Hsf3, Hsp90ab1, Hspa14, Hspb1, Hspbap1, Htr6, Hyal2,
Hyal3, Ibtk, Icmt, Id4, Idh1, Ier2, Ift172, Ift20, Ift52, Ift80, Igf1r, Igf2bp2, Ighmbp2, Ighv1-49, Ikbke, Ikzf3, Il17rc, Il1rap, Il22ra1, Il34, Il6st, Inpp1, Insr, Ints10, Ints14,
Ints2, Ints4, Ints9, Ipmk, Iqgap3, Irak1bp1, Irf2, Irf3, Irf5, Irf9, Isca2, Itga3, Itgb1, Itgb1bp1, Itprip, Itsn1, Jade3, Jag1, Jpt2, Jun, Kansl1l, Kansl3, Kash5, Kat14, Kazn,
Kcna1, Kcna4, Kcnab2, Kcne3, Kcnh2, Kcnh6, Kcnip1, Kcnip3, Kcnj4, Kcnj6, Kcnk12, Kcnk15, Kcnk2, Kcnk6, Kctd10, Kctd11, Kctd19, Kctd3, Kdelr2, Kdg4, Kdm2b, Kdm4b, Kdm5c, Kdsr, Kif13a,
Kif16b, Kif19b, Kif5c, Kit, Klc1, Klf3, Klf7, Klf9, Klhdc4, Klhl21, Klhl28, Klk8, Kmt2a, Krt18, Krtdap, Kyat1, Kyat3, L3mbtl1, L3mbtl4, Lactb, Lamb2, Lamtor2, Lamtor3, Lamtor4, Laptm5,
Large1, Large2, Lasp1, Lca5l, Lcorl, Ldaf1, Lemd1, Leprot, Lhx1, Lhx2, Lif, Limk1, Limk2, Lin7b, Lingo1, Lipe, Liph, Lkaaear1, Lmln, Lnpep, Lnx2, Loxl3, Lpcat1, Lpcat3, Lpin3,
Lratd1, Lrfn4, Lrif1, Lrp1, Lrrc1, Lrrc27, Lrrc3, Lrrc36, Lrrc37, Lrrc41, Lrrc72, Lrrc8a, Lrrc8b, Lrrc9, Lrrn4, Lsm14b, Lsm3, Lsm8, Lta4h, Ltbr, Ly75, Lypla2, Lzic, Lztfl1, Mab21l4,
Mad2l1, Madcam1, Maff, Mafg, Mageb16, Magi1, Magi3, Magohb, Maml1, Maml3, Mamstr, Man1a2, Man2b1, Map1a, Map2k2, Map3k21, Map4k3, Map4k5, Map7d1, Mapk3, Mapk8ip1, Marchf2, Maskbp3, Matn3, Matn4,
Mb21d2, Mbnl1, Mboat1, Mcc, Mcfd2, Mcm8, Mcoln1, Mdga1, Mdh1b, Mdk, Meaf6, Med12l, Med19, Med27, Meiob, Meis1, Meis2, Memo1, Mettl17, Mettl21a, Mettl26, Mfap3l, Mfsd2b, Mgat1, Mgat4b,
Mgat5, Mgl2, Mical1, Micu1, Minar1, Mindy1, Mis18bp1, Mkx, Mllt11, Mlxip, Mmp17, Mmp23, Mmp24, Mmrn2, Mms19, Mmut, Mn1, Mnd1, Mnmip1, Mnt, Mob2, Mocs1, Morc3, Morn1, Mospd3,
Mpc1, Mpc2, Mphosph6, Mphosph8, Mphosph9, Mpi, Mpnd, Mpp2, Mpped2, Mprip, Mroh2a, Mrpl13, Mrpl21, Mrpl46, Mrps11, Msh6, Mtbp, Mtfr1l, Mthfd1, Mtmr10, Mtmr11, Mtmr4, Mtpn, Mtrex, Mutyh,
Mvb12a, Mxd3, Myadm, Mybpc2, Myc, Mycbp2, Myf5, Myh10, Myh9, Myl12a, Myl4, Mylk, Mylk3, Mymx, Mynn, Myo10, Myo15b, Myo18a, Myo6, Mzt1, N4bp2, N4bp3, Naa30, Naa50, Naa60,
Nab2, Nagk, Naglu, Nars1, Nat8f1, Nav1, Nbdy, Ncam1, Nckap1, Nckap5l, Ncoa2, Nde1, Ndel1, Ndrg1, Ndrg3, Ndufa7, Nectin2, Nectin3, Neil1, Nexn, Nfatc4, Nfia, Nfkb2, Nfkbia, Nfkbib,
Nfkbiz, Nfyb, Nhp2, Nhs, Niban1, Nipal3, Nkain3, Nkx2-1, Nkx2-4, Nmnat1, Nmt2, Nod1, Nodal, Nop16, Nos1ap, Notch1, Notch3, Noxo1, Npb, Npdc1, Nphp4, Nppb, Nprl3, Nptxr, Npy4r,
Nr1d2, Nr1h2, Nr1h3, Nr2c2ap, Nr2f6, Nrbp2, Nrde2, Nrm, Nsmce4a, Nsun4, Nt5dc1, Ntan1, Ntaq1, Nubp1, Nucb1, Nudt12, Nufip1, Numb, Numbl, Nup88, Nutf2, Nyap1, Nynrin, Oaf, Oas1b,
Oas1c, Oasl1, Obsl1, Odf2, Onecut1, Ooep, Orai1, Osbpl5, Osbpl9, Oser1, Osgin1, Otop1, Otud5, Oxct1, P2rx4, P3h1, Pa2g4, Pabpc4l, Padi2, Pagr1a, Paics, Paip2b, Pak1, Pak5, Pakap,
Pald1, Palmd, Pam, Pan2, Pank2, Pank4, Paox, Paqr8, Pard3, Parg, Parp2, Pate2, Pax2, Pax6, Pbdc1, Pbx2, Pcdh9, Pcdhb13, Pcdhga4, Pcdhga9, Pcdhgb1, Pcf11, Pcolce, Pcp4l1, Pdcl,
Pde10a, Pde4a, Pde4b, Pde4d, Pde8a, Pdgfc, Pdia5, Pdk4, Pdp2, Pdzd2, Perp, Pex11b, Pex16, Pex5, Pfkp, Pgam1, Pgk1, Pgpep1l, Phactr1, Phf21b, Phf8, Phxr2, Phyhd1, Pid1, Piezo1,
Piezo2, Pigm, Pigx, Pih1d1, Pik3c2a, Pik3cd, Pik3r1, Pik3r2, Pikfyve, Pip4p1, Pipox, Pkd2, Pkd2l2, Pkm, Pla2g10, Pla2g2c, Plcb4, Plch1, Pld2, Plec, Plekha4, Plekha7, Plekha8, Plekhf1, Plgrkt,
Plin3, Plppr1, Pls1, Pls3, Plscr1, Pml, Pmvk, Pnisr, Pno1, Pnoc, Pnpla2, Pnpla3, Pofut2, Polb, Pold3, Pole2, Polk, Polr1d, Polr2b, Polr2h, Polr3k, Por, Pou4f2, Ppa1, Ppat,
Ppfia2, Ppfibp2, Ppil6, Ppp1r12c, Ppp1r13l, Ppp1r18, Ppp1r1a, Ppp1r36dn, Ppp1r3b, Ppp2r1a, Ppp2r5b, Ppp4r3a, Ppp6c, Ppp6r1, Prcp, Prdm15, Preb, Prickle1, Prickle2, Prim2, Primpol, Prkab1, Prkag1, Prkcz, Prkg1,
Proca1, Prodh, Prorp, Prox2, Prpf31, Prpf8, Prr11, Prr13, Prr14, Prr14l, Prrt2, Prss36, Prune1, Psmb8, Psmc3ip, Psmd10, Psmd14, Psme2, Psph, Psrc1, Ptch2, Pten, Pter, Ptges2, Ptgis,
Ptma, Ptpn14, Ptpn3, Ptpre, Ptprf, Ptprm, Ptprr, Ptprt, Pum2, Pusl1, Pvr, Pycr2, Pygm, Qser1, Rab10, Rab20, Rab22a, Rab27a, Rab34, Rab3b, Rab3c, Rab3il1, Rab42, Rab43, Rab5c,
Rab8a, Rac1, Rad51, Radx, Ralb, Ramp2, Ranbp10, Rap2a, Rapgef1, Rapgef3, Rasa2, Rasal3, Rasd2, Rasgef1c, Rassf10, Rassf2, Rassf7, Rbbp6, Rbm15b, Rbm26, Rbm38, Rbm44, Rbm47, Rbm4b, Rbpj,
Rbpjl, Rbpms, Rbpms2, Rbx1, Rcan1, Rcl1, Rcor3, Rdh5, Reps1, Rer1, Rere, Retsat, Rflna, Rfxap, Rgl2, Rgs3, Rhobtb2, Rhox7a, Rhox9, Rhpn2, Ric8a, Ripply3, Rln1, Rmdn1, Rmi1,
Rnasel, Rnd3, Rnf122, Rnf128, Rnf13, Rnf31, Rnf4, Rnf40, Rnf44, Rnft2, Robo1, Rph3al, Rpl37, Rpl39, Rpp25, Rprd2, Rps18, Rps23rg1, Rps25, Rps27a, Rps28, Rps6, Rps6ka4, Rps6kl1, Rpusd1,
Rragd, Rrm2b, Rsf1, Rsph10b, Rspo1, Rspry1, Rsrc1, Rtbdn, Rtkn, Rtn3, Rufy1, Rundc3a, Ruvbl2, Rwdd1, Rwdd2b, Rxra, Rxrb, S100a14, S100a4, S100pbp, Sack1a, Sae1, Safb, Safb2, Samd5,
Sap30l, Sass6, Satb1, Scamp1, Scarb1, Sco1, Scp2, Scrn2, Scyl1, Sdad1, Sdcbp, Sec23ip, Sec24c, Sec24d, Sec63, Selenov, Selplg, Sema3b, Sema4b, Sema4c, Sema6a, Sema6b, Septin9, Serac1, Serhl,
Serpine1, Sesn3, Set, Setd1a, Setd6, Sfi1, Sfxn5, Sgms1, Sgsm1, Sgta, Sh3rf1, Sh3yl1, Shb, Shkbp1, Shld2, Shmt1, Shox2, Shroom3, Sidt2, Sigirr, Simc1, Sipa1l3, Sirt2, Six1, Ski,
Skor1, Slain1, Slain2, Slc12a6, Slc12a9, Slc16a11, Slc16a3, Slc18a2, Slc18b1, Slc1a5, Slc20a1, Slc23a4, Slc25a29, Slc25a48, Slc26a6, Slc29a1, Slc29a2, Slc2a4, Slc30a2, Slc30a3, Slc33a2, Slc35a1, Slc35b1, Slc35e2, Slc36a1,
Slc37a3, Slc38a3, Slc39a4, Slc39a6, Slc39a7, Slc43a1, Slc43a2, Slc44a1, Slc47a1, Slc49a4, Slc4a5, Slc4a8, Slc61a1, Slc66a1, Slc66a2, Slc66a3, Slc68a2, Slc6a19, Slc7a3, Slc8a3, Slc8b1, Slc9a6, Slc9d1, Slco4c1, Slfn8,
Slfn9, Slitrk4, Slk, Slx1b, Smad7, Smarca5, Smc4, Smim30, Smpd1, Smpd2, Snap29, Sncb, Snd1, Sntb1, Snx1, Snx14, Snx15, Snx32, Snx33, Socs2, Sod1, Sos1, Sox6, Sp6, Spaca6,
Spaca9, Spag4, Spag9, Spata13, Spats1, Specc1, Specc1l, Spin4, Spindoc, Spmap2, Spout1, Spr, Spred2, Spring1, Sprn, Spry1, Spsb1, Sptlc2, Srebf2, Srgap3, Srrm2, Srrm4, Srsf6, Ssbp2, Ssbp3,
St7l, Stap2, Stard13, Stc1, Stk11ip, Stk17b, Stk38, Stn1, Stoml2, Ston1, Stpg1, Stpg3, Strada, Strn3, Stx12, Stx16, Stx5a, Susd4, Swsap1, Syce2, Syna, Syndig1l, Syngr2, Synj2, Synpo2l,
Syt14, Syt7, Sytl1, Szrd1, Tacc3, Tacr1, Tada3, Taf1d, Taf4b, Taf6l, Tagln2, Tamalin, Tanc1, Tapbp, Tbc1d31, Tbc1d8, Tcaf1, Tcea1, Tcf12, Tcf7l2, Tcl1, Tdg, Tdrd3, Tdrd7, Tead2,
Tec, Tedc1, Tef, Tenm1, Tenm3, Tenm4, Tet1, Tex2, Tex30, Tex54, Tfeb, Tfpt, Tgfb3, Thsd4, Thy1, Tia1, Ticam2, Tigd5, Timm23, Timm44, Tinagl1, Tk1, Tlcd1, Tlcd2, Tlcd3a,
Tll1, Tm7sf2, Tm9sf2, Tm9sf4, Tma7, Tmc8, Tmcc1, Tmeff1, Tmem106a, Tmem115, Tmem121b, Tmem125, Tmem126a, Tmem126b, Tmem129, Tmem132a, Tmem132c, Tmem135, Tmem151b, Tmem161a, Tmem167, Tmem179b, Tmem18, Tmem184b, Tmem185b,
Tmem191, Tmem196, Tmem218, Tmem229b, Tmem248, Tmem259, Tmem268, Tmem44, Tmem50a, Tmem50b, Tmem86a, Tmem87b, Tmem9, Tmtc3, Tnc, Tnfaip1, Tnfaip2, Tnfaip8l3, Tnfsf9, Tnik, Tnni3, Tnrc6c, Tns3, Toe1, Togaram1,
Tom1l1, Tor1b, Tor3a, Tpbg, Tpcn2, Tpgs1, Tpm1, Trappc2l, Trappc9, Trdmt1, Trib1, Trim15, Trim17, Trim28, Trim3, Trim32, Trim36, Trim6, Trim9, Trio, Triobp, Trmt1, Trmt13, Trmt2b, Trmt6,
Trnau1ap, Trp53, Trp53bp1, Trp53bp2, Trp53tg5, Trpa1, Trpc7, Trpd52l3, Trpm4, Trpm6, Tsacc, Tshr, Tshz2, Tsku, Tsnaxip1, Tspan31, Ttc39b, Ttc4, Ttll10, Ttll4, Ttll5, Ttpal, Ttyh1, Tubb2b, Tubb5,
Tunar, Tut7, Txn1, Txndc17, Uap1, Uba1, Uba2, Ubc, Ubl5, Ublcp1, Ubqln4, Ubtd1, Ubxn10, Ubxn6, Ufd1, Ulk1, Ulk2, Ulk4, Unc5a, Unc5d, Ung, Unk, Upk2, Upp1, Upp2,
Uqcrh, Urod, Usb1, Use1, Ush1c, Usp2, Usp27x, Usp3, Usp46, Usp49, Usp5, Usp53, Usp9x, Utp20, Utp3, Vamp8, Vangl1, Vangl2, Vash2, Vasn, Vax1, Vegfc, Vgll3, Vill, Vps13b,
Vps25, Vps37d, Vps4b, Vps51, Vps52, Vps53, Vrk3, Vwa5b1, Wapl, Washc3, Wbp11, Wbp2, Wdfy3, Wdr1, Wdr36, Wdr47, Wdr5b, Wdr62, Wdsub1, Whr1, Wnk2, Wnt5b, Wrap53, Wsb1, Wsb2,
Wtap, Wwox, Wwp1, Wwtr1, Xbp1, Xpo1, Xpo4, Xpo7, Xrcc3, Xrcc4, Xrcc5, Yap1, Ybx3, Yif1b, Yipf1, Yjefn3, Ypel2, Ywhae, Ywhah, Zan, Zbed6, Zbtb7a, Zbtb7b, Zbtb7c, Zc3h12d,
Zc3hc1, Zcchc14, Zdhhc12, Zdhhc16, Zeb1, Zeb2, Zfand2b, Zfand3, Zfand5, Zfp1006, Zfp11, Zfp110, Zfp146, Zfp180, Zfp219, Zfp24, Zfp267, Zfp280d, Zfp30, Zfp319, Zfp326, Zfp382, Zfp395, Zfp40, Zfp444,
Zfp451, Zfp455, Zfp459, Zfp473, Zfp503, Zfp521, Zfp568, Zfp597, Zfp608, Zfp609, Zfp637, Zfp64, Zfp692, Zfp703, Zfp704, Zfp712, Zfp830, Zfp865, Zfp874a, Zfp874b, Zfp879, Zfp932, Zfp940, Zfp950, Zfpl1,
Zfyve16, Zkscan16, Zkscan17, Zmat1, Zmiz1, Zmym3, Zmym5, Zmynd8, Zscan22, Zswim1
